# Protein Synthesis: Lysine

Organism: Rattus norvegicus
Source: SMPDB, Enrichment Map gene sets
Note: members projected from human orthologs

Genes (61):
Fau, Rps8, Rpl35, Rps6, Rpl35a, Rps12, Rpl27a, Rpl26, Rpl23, Rps15a, Rpl8l1, Rplp2, Rps20l2, Rpl19, Rpl18a, Rps21, Rpl17, Rpl32, Rpl27, Rpl30, Rpl13, Rps11, Rpl4, Rpl39, Rpl31,
Rpl13a, Rplp0, Rps14, Rps25, Rpl23a, Rpl7, Rpl14, Rps23, Rps19, Rps3a, Rps29, Rpl37, Rpl11, Uba52, Rpl28, Rps26, Rpl24, Rpsa, Rpl34, Rps17l2, Rack1, Rps5, Rps10, Rpl15, Rpl18,
Rps7, Rpl3, LOC100360522, Rps18l1, Rpl10, Rps3, Kars1, Rpl22, Rps2, Rps27, Rps16l1

Identifier: SMP0111874
